# KLF6 (KLF transcription factor 6)

Organism: Homo sapiens
Source: ChEA3 tissue library, skin
Content: genes co-expressed with the factor in samples of this tissue

Co-expressed genes (300):
MT-ND5 TIPARP DUSP1 ZFP36L1 SAMD11P1 PPP1R26P1 RP11-192H23.4 FOSB RP11-253M7.3 NFKBIZ METTL21A CDC42EP3P1 MIDN MTND4P12 C15orf40 SSTR1 SAPCD2P3 TBX3 AMDHD1 YBX1P4 SLC22A20P RPS20P31 CIMAP1A KRT18P57 KLF2
RP11-567G24.1 WDFY2 SLC38A9 ANKLE2 ZFP36 JUN ID1 BBS5 TUBB3P2 TYRO3P ADAMTS1 CTB-75G16.1 SMAD7 RASEF AK3P5 SLC25A2 KLF7 RP11-193I22.2 DENND3 NRG1 AC002543.2 ZBTB12BP ORC6 U2AF1 RP11-635N19.2
FLCN ABT1P1 RP11-239C9.1 GOSR1 SSH1 RP4-756H11.4 AC008522.1 RUNX1 RP13-672B3.5 LRRFIP2 MT-ND1 KANK1 CITED2 BRD2 FAM204CP ATXN2 HNRNPRP1 EID3 IER2 RP11-1J11.1 MCL1 RP11-392O18.2 VMP1 MS4A4E CTD-2522E6.4
MCCD1 SLC25A39P1 RP11-39E3.4 CHD2 TRIB1 CSRNP1 CEP295NL MARCKSL1P1 PPP1R15A AC011999.1 MEAK7 RSRC2 CEP95 CDKN1B ITPRIP PLEKHM1 RP11-395C17.1 PEX26 CRIPTOP6 RHOB CAV3 USP36 ZFAND5 ZNF746 ACTG1P3
DCLK2 RP11-397P13.6 AC083855.5 MTCYBP3 MESTP1 RP1-66H9.1 EPC1 TBC1D10A ZNF264 PHLDA1 ABL2 SOWAHC ABHD17AP3 CTC-571O20.1 SERTAD2 SRGAP1 RP11-823P9.3 IER5 RP11-575G13.2 AMOTL2 CYP3A5 DLX2 CCN1 ZFP36L2 NDEL1
MNT BCAR3 GPATCH2L TNFAIP3 HAPSTR1 CAV2 RP11-274J7.3 FBXL14 RNF115 MTCYBP18 BMPR1AP1 EIF4BP5 RP11-974F13.5 KRT18P31 FOSL1 CYCSP40 PRMT1P1 ZNF217 TANC2 TRPM4 RP11-451F14.1 FEZ2 MT-ND3 HNRNPMP1 COBLL1
MASP2 CSNK1D TLE4 SOD2P1 TMPPE PRELID1P3 SOCS3 ARHGEF28 MT-ND4L ITGA2 GGNBP2 ETS2 AVL9 BRD7P4 ATP6V0CP1 GPR17 WEE1 LRCH3 EML6 NFAT5 PLEKHM1P1 SLFNL1 RP11-346C16.2 MED13L RGMB
PDE12 RBMS2 TERT KLHL21 AC004813.1 HIGD1B NBPF10 PIGL OPA3 NBPF9 PRDM15 EGR1 MRNIP SLC38A2 ERCC6 COX7BP2 TMEM192 AC016549.1 AL136097.1 FAM43A HNRNPA1P49 GJA1P1 TRA2B CCDC85A RREB1
RP11-56B16.1 RP11-644F5.10 RP11-17E4.1 RP11-136F16.2 NUTF2P5 TFAP2A ACOT11 SEBOX CHCHD3P2 RP11-188C12.2 MRPS5 NIBAN3 LMO7 PABPC4L RP1-131F15.2 CCNG2 TSSC2 HMGA2 PLK3 ATP2C2 AC012362.3 TRIM56 RP11-674I16.1 YRDCP2 CNTF
PGAM1P5 MAML2 KB-1042C11.1 LRRC8E LDLR TRAK1 RBPMS2P1 ETF1P2 RP11-472I20.6 SLC35E3 FRMD6 PTPRK RP11-775J23.2 COX19 RP11-212D19.5 RILPL2 CHFR SLC7A5P2 NRDE2 PCNX4 ETS1 KDSR PEAK1 LINGO3 VPS53
SMURF1 KLF10 PCSK7 DNMBP JMJD6 MICAL2 SHROOM3 TTPAL DST RP11-437B10.1 FGF5 ARL17A ERVFRD-1 MTCO1P29 CCDC85C DUSP7 AAK1 FAM131A LPIN1 BTBD18 VPS37B CLK3 SGIP1 ARHGAP10 RP11-582E3.5
TICAM1 DUSP6 IRS1 NAV1 ATP5MC1P6 WHAMMP3 AC012513.4 FBXL18 CXorf38 RP11-231C14.4 CH507-42P11.8 JUNB PDE1C CDKL5 BRD1 AL590235.1 PLXNA2 MYOF RP11-583F2.6 SLC25A25 CD160 AHNAK2 RP11-745A24.1 TSPAN14 RP3-522J7.5
